microRNA set: positive regulation of cristae formation (GO:1903852)
Species: Mus musculus
Database: miEAA, GO Annotations indirect mature

microRNAs (2):
- mmu-miR-362-5p
- mmu-miR-421-5p
